GO term: regulation of transcription regulatory region DNA binding
Species: Homo sapiens
Database: Gene Ontology annotations
Description: Any process that modulates the frequency, rate or extent of transcription regulatory region DNA binding.
Identifier: GO:2000677
Parent terms: is a regulation of DNA binding
Child terms with annotated genes: regulation of RNA polymerase II regulatory region sequence-specific DNA binding (2); negative regulation of transcription regulatory region DNA binding (2); positive regulation of transcription regulatory region DNA binding (10)
Aspect: biological process
Evidence codes: IDA direct assay; IGI genetic interaction; IMP mutant phenotype

Genes annotated directly (4):
- ZC4H2 (zinc finger C4H2-type containing): acts upstream of or within, IGI with RNF220 PMID:32094113
- DOT1L (DOT1 like histone lysine methyltransferase): involved in, IMP PMID:22002246
- RNF220 (ring finger protein 220): acts upstream of or within, IGI with ZC4H2 PMID:32094113
- ZBTB7A (zinc finger and BTB domain containing 7A): involved in, IDA PMID:12004059

Further genes annotated to more specific terms (13):
- FOXC1 (forkhead box C1)
- GATA3 (GATA binding protein 3)
- GTF2B (general transcription factor IIB)
- H1-0 (H1.0 linker histone)
- IGF1 (insulin like growth factor 1)
- NIBAN2 (niban apoptosis regulator 2)
- NSD1 (nuclear receptor binding SET domain protein 1)
- POU4F1 (POU class 4 homeobox 1)
- POU4F2 (POU class 4 homeobox 2)
- RB1 (RB transcriptional corepressor 1)
- SOX11 (SRY-box transcription factor 11)
- TRIM6 (tripartite motif containing 6)
- ZNF593 (zinc finger protein 593)
